# positive regulation of mast cell chemotaxis (GO:0060754)

Organism: Homo sapiens
Source: miEAA, GO Annotations indirect mature

microRNAs (171):
hsa-miR-1-3p, hsa-miR-1-5p, hsa-miR-101-3p, hsa-miR-101-5p, hsa-miR-106a-5p, hsa-miR-106b-5p, hsa-miR-107, hsa-miR-1207-5p, hsa-miR-122-5p, hsa-miR-1252-3p, hsa-miR-125a-3p, hsa-miR-125a-5p, hsa-miR-126-3p, hsa-miR-126-5p, hsa-miR-1277-5p, hsa-miR-128-3p, hsa-miR-1285-3p, hsa-miR-1293, hsa-miR-130b-5p, hsa-miR-133a-3p, hsa-miR-134-5p, hsa-miR-140-5p, hsa-miR-141-5p, hsa-miR-145-5p, hsa-miR-147a,
hsa-miR-150-5p, hsa-miR-15a-5p, hsa-miR-15b-5p, hsa-miR-16-1-3p, hsa-miR-16-5p, hsa-miR-17-5p, hsa-miR-181a-5p, hsa-miR-185-5p, hsa-miR-186-5p, hsa-miR-195-5p, hsa-miR-196a-3p, hsa-miR-199a-3p, hsa-miR-199a-5p, hsa-miR-200b-3p, hsa-miR-200c-3p, hsa-miR-203a-3p, hsa-miR-205-3p, hsa-miR-205-5p, hsa-miR-206, hsa-miR-20a-5p, hsa-miR-20b-5p, hsa-miR-21-5p, hsa-miR-211-3p, hsa-miR-218-5p, hsa-miR-26b-5p,
hsa-miR-27b-3p, hsa-miR-296-5p, hsa-miR-297, hsa-miR-299-3p, hsa-miR-29a-3p, hsa-miR-29b-3p, hsa-miR-29c-3p, hsa-miR-302d-3p, hsa-miR-3126-5p, hsa-miR-3163, hsa-miR-3185, hsa-miR-3187-5p, hsa-miR-3200-5p, hsa-miR-320a-3p, hsa-miR-329-3p, hsa-miR-330-3p, hsa-miR-335-5p, hsa-miR-34a-5p, hsa-miR-34b-3p, hsa-miR-361-5p, hsa-miR-362-3p, hsa-miR-363-5p, hsa-miR-3646, hsa-miR-3662, hsa-miR-3667-3p,
hsa-miR-369-3p, hsa-miR-372-3p, hsa-miR-373-3p, hsa-miR-374a-3p, hsa-miR-374a-5p, hsa-miR-374b-3p, hsa-miR-374b-5p, hsa-miR-378a-3p, hsa-miR-383-5p, hsa-miR-3924, hsa-miR-3941, hsa-miR-410-3p, hsa-miR-423-3p, hsa-miR-424-5p, hsa-miR-4252, hsa-miR-4263, hsa-miR-429, hsa-miR-4448, hsa-miR-4483, hsa-miR-4497, hsa-miR-4514, hsa-miR-451b, hsa-miR-4524a-5p, hsa-miR-4524b-5p, hsa-miR-4668-5p,
hsa-miR-4678, hsa-miR-4692, hsa-miR-4719, hsa-miR-4735-5p, hsa-miR-4753-3p, hsa-miR-4763-3p, hsa-miR-4789-5p, hsa-miR-4793-3p, hsa-miR-495-3p, hsa-miR-497-5p, hsa-miR-503-5p, hsa-miR-504-5p, hsa-miR-508-5p, hsa-miR-5189-5p, hsa-miR-5193, hsa-miR-520g-3p, hsa-miR-520h, hsa-miR-548m, hsa-miR-567, hsa-miR-568, hsa-miR-5682, hsa-miR-5688, hsa-miR-5692a, hsa-miR-5692b, hsa-miR-5692c,
hsa-miR-5694, hsa-miR-576-5p, hsa-miR-577, hsa-miR-598-5p, hsa-miR-603, hsa-miR-612, hsa-miR-646, hsa-miR-6501-3p, hsa-miR-6512-3p, hsa-miR-660-3p, hsa-miR-661, hsa-miR-670-5p, hsa-miR-6720-5p, hsa-miR-6734-3p, hsa-miR-6736-3p, hsa-miR-6745, hsa-miR-6748-5p, hsa-miR-6756-5p, hsa-miR-6759-5p, hsa-miR-6766-5p, hsa-miR-6768-5p, hsa-miR-6769a-5p, hsa-miR-6769b-5p, hsa-miR-6793-5p, hsa-miR-6808-5p,
hsa-miR-6838-5p, hsa-miR-6849-3p, hsa-miR-6860, hsa-miR-6870-3p, hsa-miR-6871-3p, hsa-miR-6873-5p, hsa-miR-6875-5p, hsa-miR-6893-5p, hsa-miR-7-1-3p, hsa-miR-7-2-3p, hsa-miR-718, hsa-miR-766-3p, hsa-miR-7703, hsa-miR-7845-5p, hsa-miR-8485, hsa-miR-9-5p, hsa-miR-93-5p, hsa-miR-939-3p, hsa-miR-940, hsa-miR-942-3p, hsa-miR-95-5p
